PD119163
Homo sapiens, Probes & Drugs

Targets (4):
- GSK3B (glycogen synthase kinase 3 beta): biochemical pActivity 6.54
- PRKACA (protein kinase cAMP-activated catalytic subunit alpha): biochemical pActivity 6.42
- ROCK1 (Rho associated coiled-coil containing protein kinase 1): biochemical pActivity 6.44
- RPS6KB1 (ribosomal protein S6 kinase B1): biochemical pActivity 7.92
